telomerase activity
Xenopus laevis, Gene Ontology annotations

Catalysis of the reaction: a 2'-deoxyribonucleoside 5'-triphosphate + DNA(n) = diphosphate + DNA(n+1) using an internal RNA template that encodes the telomeric repeat sequence.

Identifier: GO:0003720
Synonyms: telomerase RNA reverse transcriptase activity; telomerase, catalyst
Parent terms: is a RNA-directed DNA polymerase activity
Aspect: molecular function
Evidence codes: IEA electronic annotation

Genes annotated directly (1):
- tert.L (telomerase reverse transcriptase L homeolog): enables, IEA
